CTCF 20526341 ChIP-Seq ESCs Human
Homo sapiens, Enrichr library ChEA 2022

Study: PMID:20526341
Set type: target genes near binding peaks of a transcription factor in ChIP experiments
Resource: https://maayanlab.cloud/chea3/

Genes (1591):
A1BG, A2ML1, AAGAB, ABCB9, ABCC4, ABCD4, ABCG2, ABCG4, ABHD10, ABHD14A, ABHD2, ABHD4, ABHD8, ABI3, ABR, ACAP1, ACBD4, ACD, ACOT2, ACOT7, ACOX3, ACP6, ACRBP, ACTA2, ACTL8,
ACTN4, ADAD2, ADAM10, ADAT3, ADCK2, ADO, AGPAT3, AGRN, AGXT, AHCYL1, AHNAK, AIFM2, AIFM3, AIPL1, AKAP8L, AKR1C2, AKR7A3, ALDH1B1, ALDH5A1, ALKBH3, ALKBH5, ALOX15, ALS2, ALX4, AMACR,
AMBN, AMDHD2, AMIGO2, AMPD1, AMPD2, AMT, ANGPTL2, ANKLE1, ANKRD24, ANKZF1, ANO2, ANO8, ANO9, ANP32E, ANXA3, AP2B1, AP3S2, APBA1, APH1A, APH1B, APLNR, APOA4, APOBEC3C, APOBEC3D, APOC1,
APOE, APOL3, APOL6, APOLD1, ARCN1, ARF1, ARHGAP17, ARHGAP28, ARHGAP29, ARHGEF10, ARHGEF3, ARHGEF6, ARID1A, ARL4D, ARL5C, ARL6IP1, ARMC7, ARMC9, ARPC1A, ARSJ, ART5, ASAP3, ASPNAT, ATAD3C, ATG9A,
ATL3, ATN1, ATOX1, ATP10A, ATP1A1, ATP2C2, ATP6V0C, ATP6V1G3, ATP8B3, ATXN2L, ATXN3, AURKA, AURKB, AVIL, AVPR1B, B3GAT3, B3GNT9, B4GALNT1, B4GALNT3, B4GALT5, BACE1, BARX2, BCAR3, BCAS2, BCL2L13,
BCL7A, BDKRB1, BEND6, BEST3, BEST4, BFAR, BFSP1, BHLHE22, BID, BLVRB, BMF, BMP8A, BMP8B, BMS1, BNIP3L, BOC, BRD7, BSG, BST2, BSX, BTBD2, BTD, BTG4, BTNL9, BUB1B,
BUB3, BZW1, C1QA, C1QC, C1QL1, C1QL3, C1QTNF9B, C1RL, C2CD2L, C3, C8A, CA6, CABLES1, CABP4, CACNA1C, CACNA2D3, CALCB, CALML3, CAMK1G, CARNS1, CASKIN2, CASS4, CATSPER1, CBR4, CBY3,
CCDC116, CCDC124, CCDC142, CCDC148, CCDC24, CCDC30, CCDC6, CCDC74B, CCDC78, CCDC85B, CCDC87, CCDC9, CCL19, CCL27, CCL4L1, CCNF, CCNG1, CCNL2, CCT8, CD164L2, CD177, CD180, CD1E, CD207, CD2BP2,
CD300A, CD47, CD79B, CD81, CD9, CDC25B, CDC42EP1, CDC45, CDCA8, CDH24, CDHR1, CDK3, CDKN1C, CDRT15, CDRT4, CELA1, CELA2A, CELA2B, CELA3B, CELF5, CEP164, CEP192, CEP70, CFHR1, CGREF1,
CGRRF1, CH25H, CHADL, CHD1L, CHD4, CHERP, CHI3L1, CHID1, CHIT1, CHMP1B, CHRNA3, CHRNA4, CHRNA5, CHRNA7, CHRNB1, CHRNB4, CHUK, CIAO1, CIITA, CLCF1, CLDN23, CLEC10A, CLEC2A, CLEC4A, CLEC4C,
CLEC6A, CLIP1, CLPP, CLTB, CMPK1, CMTM5, CNGA4, CNIH3, CNOT12, CNTNAP1, CNTNAP4, COIL, COL13A1, COQ10A, COX7A1, CPA3, CPNE9, CPPED1, CPSF4, CPSF4L, CPSF7, CPT1A, CPXM1, CREB3L1, CREBBP,
CRLF1, CRNN, CRP, CRTAC1, CRY1, CRY2, CRYBA1, CRYL1, CSDE1, CSE1L, CST9L, CSTB, CTBP2, CTDSPL2, CTNS, CTR9, CTSC, CTSD, CUL4B, CWH43, CXCL14, CXCL6, CXXC5, CYB561D2, CYB5R5,
CYCS, CYGB, CYP1A2, CYP26C1, CYP2B6, CYP2E1, CYS1, DACT1, DAD1, DAPK1, DAZAP1, DAZAP2, DCAF15, DCAF7, DCLRE1B, DCP1A, DDA1, DDAH1, DDB1, DDB2, DDC, DDI1, DDR2, DDX20, DDX42,
DDX54, DDX59, DDX6, DEAF1, DEFA4, DEFB121, DEFB127, DEFB129, DEFB134, DENND2D, DENND5B, DGAT2L6, DHX58, DIO1, DKK1, DKK3, DLGAP5, DMBX1, DMPK, DMRTA1, DMRTB1, DNAH10, DNAH9, DNAJB7, DNAJC27,
DNAJC8, DNAL1, DNASE1L3, DNMBP, DNMT1, DNMT3B, DNMT3L, DOCK1, DPEP3, DPF3, DPM3, DRC12, DRGX, DSC2, DSCAML1, DSEL, DTX3, DUSP18, DYRK1B, DYRK4, E2F2, E4F1, EBI3, EEF2, EFCAB6,
EFNA1, EFNA3, EFS, EHBP1L1, EI24, EID2B, EIF1, EIF3C, EIF3F, EIF3G, EIF4A2, EIF4E1B, EIF4G3, ELMOD3, ELOF1, ELOVL6, EML5, EMX2, ENPP7, EPB41L5, EPHA10, EPHB4, EPHX1, EPPK1, EPS15L1,
EPS8, ERBB2, ERGIC1, ERMAP, ERN2, ESAM, ESRRA, ESRRB, ETHE1, ETS1, ETS2, EVI5, EVI5L, EXOC6, EXOG, EZH1, F11R, F13B, FAAH, FADS1, FADS6, FAF1, FAH, FAM135A, FAM151A,
FAM161A, FAM161B, FAM20C, FANCE, FASTKD4, FBLN1, FBXL19, FBXO21, FBXO31, FBXO6, FBXW9, FCER1A, FDFT1, FDX1, FERMT3, FFAR3, FGD1, FGF18, FGF4, FHOD1, FKBP11, FLT3LG, FLT4, FMNL1, FMNL3,
FMO3, FOXF1, FOXI3, FOXM1, FOXN4, FOXRED1, FPR2, FRG2C, FRMPD2, FUBP3, FZD8, GADD45B, GADD45GIP1, GALK1, GALNT10, GALNT8, GALR3, GAS2L2, GATAD2A, GATAD2B, GBA3, GBP7, GBX2, GCOM1, GDF11,
GDF3, GEMIN6, GET4, GFI1B, GGCX, GH2, GHDC, GHITM, GIGYF1, GIMAP2, GJB4, GJD4, GK3, GLI1, GLIS1, GLT1D1, GLT6D1, GLTP, GMEB1, GMFB, GNAI2, GNAL, GNAS, GNB1, GNG12,
GOLGA6D, GP2, GP6, GPC6, GPHN, GPHRA, GPR151, GPR162, GPR176, GPR26, GPR32, GPR4, GPR45, GPR83, GPR84, GPRC5A, GPRIN1, GPSM3, GPT2, GRB2, GRIA4, GRID1, GRIK4, GRK6, GRM4,
GRPEL2, GTF2H3, GTF3C1, GTSF1, GUCA1B, GUCY2D, GUF1, GZMH, HABP2, HABP4, HACL2, HAND1, HAX1, HBA1, HBG1, HCLS1, HDAC1, HDAC6, HEMK2, HEPACAM, HERC1, HERC4, HES5, HES6, HEXIM1,
HIGD1A, HIPK4, HIVEP3, HK1, HLA-A, HLA-DPB1, HLA-G, HMBS, HMGCS2, HMGN2, HMX3, HOXA13, HOXA6, HOXC4, HOXC5, HOXC8, HPCA, HPCAL4, HPS3, HPS6, HRCT1, HRNR, HSD17B1, HSD3B2, HSD3B7,
HSPA8, HTR5A, HTR7, HTRA4, ICAM2, ICAM3, IFFO1, IFI16, IFIT1B, IFIT5, IFITM5, IFNA2, IFNA4, IFNA7, IFNAR1, IFNK, IFT122, IGF2, IGFBP1, IGFN1, IGSF21, IGSF9B, IKBKB, IKBKG, IKZF4,
IL12RB2, IL17C, IL27, IL34, IL6R, INCA1, INF2, INHBC, INPP5E, INSC, IPO4, IQSEC1, IRF6, IRGQ, ITFG2, ITGB1, ITGB3, ITIH3, IVNS1ABP, IWS1, JAKMIP3, JDP2, JMJD6, JMJD8, JOSD2,
JTB, JUND, JUP, KATNAL2, KAZALD1, KCNA5, KCNA6, KCNAB2, KCNC1, KCNF1, KCNH8, KCNJ12, KCNJ2, KCNK6, KCNK9, KCNMB4, KCNRG, KCTD11, KCTD16, KDELR2, KEAP1, KHDRBS1, KIAA0753, KIAA2013, KIF19,
KIF26A, KIF26B, KIF7, KIR3DL2, KIRREL3, KIT, KLHDC7A, KLHDC8A, KLHL26, KLHL8, KLK13, KLRC1, KLRD1, KMO, KNDC1, KPNA6, KPNB1, KPRP, KREMEN2, KRT1, KRT14, KRT222, KRT33A, KRT34, KRT36,
KRT4, KRT5, KRT7, KRT81, KRT83, KRT86, KRTAP1-1, KRTAP1-3, KRTAP10-11, KRTAP17-1, KRTAP19-2, KRTAP2-4, KRTAP4-1, KRTAP4-11, KRTAP4-9, KRTAP5-1, KRTAP5-2, KRTAP5-3, KRTAP9-2, KRTAP9-3, L2HGDH, LACRT, LAPTM5, LARP4, LASP1,
LAT, LBX1, LCA5L, LCE1A, LCE1B, LCE3A, LCE3B, LCE3C, LCE4A, LCK, LCN10, LCOR, LCT, LDHB, LDHC, LDLR, LDLRAP1, LENG1, LENG9, LFNG, LGALS2, LGALS4, LGALS7B, LILRB3, LIN28A,
LINGO4, LIPM, LLGL2, LMAN1L, LOC728392, LOC93622, LONP2, LONRF2, LOXHD1, LOXL1, LPAR1, LPAR3, LPCAT1, LPIN1, LRG1, LRIT2, LRP6, LRRC10B, LRRC23, LRRC37B, LRRC41, LRRC43, LRRC46, LRRC47, LRRC58,
LRRC8D, LRTM2, LSG1, LSR, LTB, LTBP3, LY6G6F, LY86, LYG1, LYNX1, LYPLA2, LYRM2, LYST, LYZL2, LZTS2, MAGEL2, MAGOHB, MAML1, MAN1C1, MAP1LC3B, MAP1S, MAP3K10, MAP3K6, MAP3K8, MAPK8IP1,
MAPK9, MARVELD1, MBP, MCTP1, MDGA2, MEA1, MED11, MED25, MED9, MEGF6, MEIS2, MESP1, MESP2, MEX3D, MFSD2A, MGA, MGAT4B, MGLL, MGP, MGRN1, MIB2, MLANA, MLLT10, MMP23B, MMP27,
MMP3, MMRN2, MN1, MOGAT2, MON2, MORC3, MOV10, MPHOSPH10, MPP7, MRAS, MRPL20, MRPL4, MRPL49, MRPS21, MRPS30, MRPS35, MS4A1, MS4A2, MST1R, MT1G, MT1X, MT3, MT4, MTF2, MTHFR,
MTHFS, MTOR, MTRF1, MTRR, MUC1, MUC5B, MUC6, MUL1, MVP, MX1, MXD1, MXI1, MYCBP, MYEOV, MYH11, MYH14, MYL12A, MYL5, MYL6, MYOD1, NAA35, NAB2, NACA2, NADK, NAGPA,
NAP1L4, NBL1, NBR1, NCLN, NCOA5, NDUFA5, NDUFA7, NDUFB6, NECAP1, NECAP2, NEDD9, NEFH, NELL1, NEU2, NEUROD6, NEUROG3, NEXN, NFAT5, NFE2L1, NFKB2, NFRKB, NHERF4, NHP2, NICN1, NID1,
NIPAL3, NIPAL4, NISCH, NKAIN4, NKIRAS2, NKX1-2, NKX3-2, NLGN2, NLK, NODAL, NOMO1, NOP2, NOTCH1, NOTCH2, NOTCH4, NOVA1, NPEPPS, NPHS1, NPTX1, NPTXR, NR2C2AP, NR2F6, NR4A1, NRBF2, NRXN2,
NSMCE4A, NT5C1A, NTF3, NTHL1, NTM, NTS, NUAK2, NUDT12, NUP153, NUP98, NXPH4, OAZ3, OCA2, OCIAD1, OCIAD2, OGFOD2, OLFM2, OPALIN, OPN1LW, OPN4, OPTC, OR10J1, OR10P1, OR10W1, OR13J1,
OR1F1, OR1J1, OR2AG2, OR2B3, OR4D9, OR4F17, OR4F29, OR4K1, OR4N2, OR51A4, OR51B5, OR51S1, OR52I1, OR52K2, OR56A3, OR5H6, OR5T2, OR6B2, OR6C4, OR6C6, OR6C65, OR7D2, OR8A1, OR8B2, OR8B8,
OR8D4, OR8G1, OR8G5, ORAI3, ORMDL3, OSBPL8, OSBPL9, OSGIN1, OSMR, OTOL1, OVCA2, P2RY11, P2RY14, P4HTM, PA2G4, PABPC3, PABPN1, PACS1, PAEP, PAK4, PALM3, PANK4, PAQR4, PAQR6, PAQR7,
PAQR8, PARD6A, PARP1, PARP6, PBX4, PBXIP1, PCBD1, PCDHA10, PCDHA3, PCDHA4, PCDHA5, PCDHA7, PCDHA9, PCDHB6, PCDHGA10, PCDHGA4, PCDHGA6, PCDHGA7, PCDHGA8, PCGF2, PCLO, PDE12, PDE5A, PDE6D, PDIA6,
PDLIM4, PDXP, PDZD7, PELI2, PEX12, PEX26, PFKL, PGA3, PGA5, PGAP2, PGF, PGLYRP3, PGLYRP4, PHACTR2, PHF20, PHF5A, PHLDB1, PHYHIPL, PIAS1, PIGK, PIGM, PIH1D1, PIP4K2B, PIP4K2C, PIPOX,
PKD1L3, PKD2L1, PKDCC, PKIG, PKP3, PLA2G10, PLA2G2A, PLA2G2C, PLA2G2F, PLA2G4F, PLA2G5, PLA2R1, PLCD3, PLEKHB1, PLEKHG2, PLEKHH1, PLEKHN1, PLEKHO1, PLOD1, PLP2, PLTP, PLXDC1, PM20D1, PMF1, PNKD,
PNKP, PODNL1, POFUT1, POFUT4, POGZ, POLB, POLE2, POLR2L, POM121C, POMP, POSTN, POU3F1, PPDPF, PPFIBP1, PPIAL4G, PPP1CA, PPP1R13B, PPP1R14A, PPP1R14B, PPP1R16A, PPP1R1A, PPP1R3C, PPP2R2C, PPP4C, PPT2,
PRAM1, PRAME, PRAMEF10, PRAMEF17, PRAMEF2, PRAMEF20, PRAP1, PRB2, PRDX1, PREB, PRELID1, PRF1, PRKAG1, PRKCQ, PRKD2, PRLH, PRMT6, PROP1, PRPF3, PRPF31, PRPF38A, PRPF40B, PRR22, PRRX1, PSG2,
PSG7, PSRC1, PSTPIP1, PTGDR, PTGIR, PTGIS, PTN, PTPDC1, PTPN11, PTPRE, PTPRM, PXDN, PXN, PYGB, PYHIN1, PYROXD2, PZP, R3HDM1, RAB24, RAB4A, RAB8B, RABIF, RAD23A, RAD54L, RAF1,
RAN, RASL10A, RAVER2, RAX2, RBL1, RBM14, RBM15, RBM17, RBM18, RBM19, RBM4, RBP7, RBX1, RCAN1, RCC1, RCC2, RCOR1, RCOR3, RECQL, REEP5, RELB, REP15, REPS1, REST, RFC2,
RGN, RGR, RHOT1, RIMBP2, RIN1, RIN2, RNASE1, RNASE2, RNASE6, RNASEH2B, RNF112, RNF114, RNF122, RNF135, RNF152, RNF157, RNF17, RNF175, RNF182, RNF207, RNF26, RNH1, ROBO3, ROBO4, RORB,
RPL28, RPL3L, RPP30, RPRM, RPS17, RPS26, RPS27, RPS6KA4, RPS7, RPS8, RRAGD, RRP15, RSPO1, RSU1, RTEL1, RTKN, RTN1, RUMY1, RUMY2, RUMY4, RXFP2, RXRB, S100A11, S100A12, S100A5,
S100A9, S1PR1, S1PR4, SACK1F, SACK1G, SAE1, SAG, SAMD11, SAMM50, SAP130, SASS6, SAT2, SCAMP3, SCAND1, SCARB2, SCG3, SCGB1D4, SCN2B, SCN4B, SCNN1D, SCOC, SCYL2, SDK1, SDSL, SEC11A,
SEMA6B, SERPINB8, SERPINC1, SEZ6L, SFMBT2, SFRP5, SFXN3, SH2D7, SH3GL1, SH3KBP1, SHC1, SHISA4, SHMT1, SIGLEC9, SIKE1, SIRT1, SIT1, SKA3, SKI, SLC12A3, SLC12A5, SLC13A2, SLC15A5, SLC17A8, SLC1A2,
SLC1A6, SLC22A11, SLC22A17, SLC24A1, SLC25A11, SLC25A33, SLC25A35, SLC25A38, SLC25A43, SLC25A44, SLC25A45, SLC26A6, SLC26A9, SLC2A3, SLC2A7, SLC30A3, SLC32A1, SLC34A1, SLC35C1, SLC39A13, SLC39A4, SLC45A4, SLC47A1, SLC4A5, SLC5A11,
SLC67A1, SLC6A13, SLC6A2, SLC7A14, SLC7A6, SLC9A1, SLC9A9, SLCO4A1, SLFN12, SLIT1, SMAP2, SMARCB1, SMARCC2, SMARCE1, SMCP, SMYD4, SNAP23, SNCB, SNX33, SNX5, SORCS3, SORT1, SOX15, SP2, SP7,
SPAG7, SPATA21, SPATA6, SPC24, SPNS2, SPOPL, SPRR1B, SPRR2B, SPRR2D, SPRY1, SRGAP1, SRL, SRP68, SRRM5, SS18L2, SSBP1, SSH3, SSTR2, SSU72, ST3GAL2, ST3GAL3, ST8SIA3, ST8SIA6, STAB1, STAT3,
STAT5B, STC2, STH, STK16, STK25, STK32A, STK32C, STK33, STK40, STMN1, STMN4, STON1, STT3A, STUB1, SUN1, SUPT16H, SUPV3L1, SUSD2, SV2B, SYNGR1, SYNM, SYT12, SYT13, SYT4, SYT8,
TACSTD2, TADA2A, TAF1C, TAF6L, TAF7, TAF9, TAL1, TALDO1, TAOK2, TAPBP, TARM1, TAS1R1, TAS2R13, TAS2R43, TBC1D10C, TBC1D17, TBC1D3B, TBCCD1, TBP, TCF12, TCHHL1, TECPR1, TEKTL1, TESK1, TEX10,
TEX101, TEX2, TFAM, TFAP2E, TFAP4, TFCP2, TFRC, TGFB2, TGFB3, TGM3, TH, THAP3, TIAL1, TIE1, TIMM8B, TIMP2, TJAP1, TK2, TLR6, TM2D1, TM4SF5, TM6SF2, TM9SF4, TMC3, TMC5,
TMED3, TMEM106B, TMEM109, TMEM11, TMEM117, TMEM125, TMEM129, TMEM134, TMEM144, TMEM14C, TMEM160, TMEM161B, TMEM163, TMEM176A, TMEM176B, TMEM205, TMEM223, TMEM278, TMEM45B, TMEM51, TMEM54, TMEM63A, TMEM86A, TMEM86B, TMIGD2,
TNFRSF14, TNFRSF19, TNFRSF1B, TNFSF13, TNFSF14, TNNI2, TOMM7, TOP2B, TP53BP1, TP53I11, TP73, TPCN2, TPSAB1, TPSB2, TPSG1, TRAM1, TRIB3, TRIM17, TRIM26, TRIM29, TRIM46, TRIM54, TRIM56, TRIP4, TRMT112,
TRPC4, TRPV6, TSC22D1, TSLIG1, TSPAN15, TSPAN17, TSPAN9, TSSC4, TTBK2, TTC12, TTC27, TTC4, TTLL4, TTLL7, TUBA1B, TULP3, TUSC2, TXNDC8, TYRO3, TYSND1, U2AF2, UBA7, UBC, UBE2I, UBE2J2,
UBE2S, UBE2T, UBIAD1, UBL4B, UBL5, UBR4, UBXN1, UCK2, UCN, UGGT2, UGT3A1, UGT8, UQCRC1, UQCRH, URM1, USP50, VAC14, VAMP2, VAMP4, VGLL2, VIL1, VPS33B, VPS37B, VSIG2, VWA3A,
VWCE, WASF2, WBP11, WBP2, WDR47, WDR62, WDR87, WDR90, WFIKKN2, WIPI1, WNT9B, WSB2, WWC2, WWP2, XCR1, XPO7, YBX2, YIF1A, YKT6, YPEL3, YRDC, YWHAE, ZAN, ZBBX, ZBP1,
ZBTB33, ZBTB43, ZC3H10, ZC3H11A, ZCWPW1, ZDHHC12, ZDHHC6, ZFAND2A, ZFP14, ZFP36, ZFPL1, ZFPM1, ZFYVE9, ZMIZ1, ZMYND10, ZNF121, ZNF143, ZNF155, ZNF17, ZNF174, ZNF200, ZNF22, ZNF224, ZNF230, ZNF235,
ZNF286A, ZNF304, ZNF33B, ZNF350, ZNF384, ZNF436, ZNF444, ZNF446, ZNF474, ZNF485, ZNF506, ZNF514, ZNF564, ZNF568, ZNF576, ZNF594, ZNF597, ZNF599, ZNF627, ZNF641, ZNF649, ZNF668, ZNF677, ZNF683, ZNF691,
ZNF697, ZNF705A, ZNF706, ZNF747, ZNF761, ZNF764, ZNF787, ZNF823, ZNF839, ZNF878, ZNRF4, ZPBP, ZRANB1, ZSCAN10, ZSWIM4, ZYG11A
